FBXO31
Homo sapiens, miEAA, miRTarBase mature

microRNAs (43):
hsa-miR-106b-5p hsa-miR-10a-5p hsa-miR-10b-5p hsa-miR-1343-3p hsa-miR-17-5p hsa-miR-18a-3p hsa-miR-192-5p hsa-miR-204-5p hsa-miR-20a-5p hsa-miR-20b-5p hsa-miR-211-5p hsa-miR-221-5p hsa-miR-3064-5p hsa-miR-3065-5p hsa-miR-3074-5p hsa-miR-3124-3p hsa-miR-320a-3p hsa-miR-339-5p hsa-miR-3529-3p hsa-miR-3613-3p hsa-miR-3667-5p hsa-miR-371a-5p hsa-miR-371b-5p hsa-miR-372-5p hsa-miR-373-5p
hsa-miR-3926 hsa-miR-4287 hsa-miR-4421 hsa-miR-451b hsa-miR-4685-3p hsa-miR-4696 hsa-miR-4725-5p hsa-miR-519d-3p hsa-miR-5699-3p hsa-miR-616-5p hsa-miR-6504-5p hsa-miR-6768-3p hsa-miR-6783-3p hsa-miR-6832-3p hsa-miR-7152-5p hsa-miR-8073 hsa-miR-92b-3p hsa-miR-93-5p
